microRNA set: vitamin D binding (GO:0005499)
Species: Homo sapiens
Database: miEAA, GO Annotations indirect mature

microRNAs (1):
hsa-miR-335-5p
